# Memory-like CD8+ T cell, Skin, Melanoma

Organism: Homo sapiens
Source: CellMarker 2.0
Tissue: Skin
Condition: Melanoma

Marker genes (1):
- HNF1A (HNF1 homeobox A): reported as TCF-1; experiment (PMID 33123174)

Papers: Helpless Priming Sends CD8+ T Cells on the Road to Exhaustion. Frontiers in immunology 2020 (PMID 33123174)
